# RUNX2 (part 2 of 2)

Organism: Homo sapiens
Source: Harmonizome dataset ChEA Transcription Factor Targets
Set type: transcription factor
Association: target gene-transcription factor associations from low-throughput or high-throughput transcription factor functional studies
Measurement: association by data aggregation

runt-related transcription factor 2. This gene is a member of the RUNX family of transcription factors and encodes a nuclear protein with an Runt DNA-binding domain. This protein is essential for osteoblastic differentiation and skeletal morphogenesis and acts as a scaffold for nucleic acids and regulatory factors involved in skeletal gene expression. The protein can bind DNA both as a monomer or, with more affinity, as a subunit of a heterodimeric complex. Mutations in this gene have been associated with the bone development disorder cleidocranial dysplasia (CCD). Transcript variants that encode different protein isoforms result from the use of alternate promoters as well as alternate splicing. [provided by RefSeq, Jul 2008] (NCBI Entrez Gene Database, 860)

Genes, continued:
MCF2L, MCFD2, MCHR2, MCM3, MCTP2, MDFI, MDM4, MEAK7, MECP2, MED13L, MED17, MED20, MEDAG, MEF2A, MEGF10, MEIS2, METTL15, METTL16, METTL21A, MEX3B, MFAP3, MFF, MFHAS1, MFSD11, MGAT4C,
MGAT5, MGAT5B, MGC12916, MGC27382, MGC45800, MGC72080, MGMT, MIA3, MIAT, MICAL2, MICOS10, MID1, MID1IP1, MINAR1, MINDY4, MIR100, MIR1182, MIR1203, MIR1208, MIR1228, MIR1243, MIR1246, MIR125B2, MIR1275, MIR1289-2,
MIR129-2, MIR137, MIR1469, MIR153-2, MIR1538, MIR181A1, MIR183, MIR1973, MIR1976, MIR2053, MIR2054, MIR211, MIR2114, MIR218-2, MIR221, MIR222, MIR2278, MIR23B, MIR26A1, MIR320C2, MIR320D2, MIR326, MIR345, MIR34A, MIR384,
MIR421, MIR448, MIR455, MIR488, MIR491, MIR504, MIR532, MIR548B, MIR548H3, MIR548I2, MIR555, MIR556, MIR563, MIR573, MIR585, MIR591, MIR595, MIR600HG, MIR622, MIR623, MIR646HG, MIR651, MIR661, MIR675, MIR744,
MIR873, MIR877, MIR920, MIR99AHG, MIR99B, MISO1, MISP, MITF, MIXL1, MKRN3, MKRN9P, MKX, MLLT1, MLLT3, MLYCD, MMADHC, MMGT1, MMS22L, MN1, MNAT1, MND1, MNX1, MOB3B, MOCS1, MOCS2,
MOCS3, MOG, MON2, MORF4, MOXD1, MPDZ, MPHOSPH8, MPHOSPH9, MPLKIP, MPP4, MPPE1, MRE11, MRGBP, MRGPRG, MRGPRX1, MRM2, MROH7, MRPL10, MRPL21, MRPL46, MRPS18C, MRPS27, MRPS28, MRPS35, MRPS9,
MS4A15, MS4A4A, MS4A5, MS4A6A, MS4A8, MSANTD1, MSLN, MSLNL, MSN, MST1L, MSX1, MT3, MTA3, MTCL1, MTCL2, MTCL3, MTDH, MTERF4, MTHFD1L, MTHFD2L, MTM1, MTRFR, MTSS1, MTUS1, MTUS2,
MTX2, MTX3, MUC1, MUC4, MUC5B, MUC6, MUCL1, MUCL3, MUM1, MUSK, MX2, MYADML, MYB, MYCN, MYDGF, MYH10, MYLK, MYO16, MYO18B, MYO3B, MYO5B, MYOM2, MYOM3, MYOZ1, MYRIP,
MYSM1, MYT1L, N4BP1, NAA11, NAALADL2, NAB1, NACA4P, NAF1, NALCN, NAP1L1, NAT10, NBEA, NBPF14, NBPF3, NCALD, NCAM1, NCEH1, NCF1B, NCOA6, NDC1, NDFIP1, NDRG1, NDST1, NDST3, NDST4,
NDUFA10, NDUFA12, NDUFA5, NDUFB1, NDUFB4, NDUFS4, NDUFS5, NECTIN1, NECTIN3, NEFL, NEGR1, NEK1, NEK7, NELL2, NEO1, NFAM1, NFASC, NFATC2, NFIA, NFIB, NFXL1, NGEF, NHLH2, NHLRC3, NHS,
NHSL2, NIFK, NINL, NIPAL1, NIPAL2, NKAIN2, NKD2, NKX3-1, NKX6-2, NLRP11, NLRP4, NMBR, NMD3, NME4, NMS, NNAT, NOAZFP, NOC3L, NOL10, NOL11, NOM1, NOP58, NOSTRIN, NOTCH3, NOTCH4,
NPAS3, NPBWR1, NPFFR1, NPHP3-AS1, NPHP4, NPPC, NPR3, NPTX1, NPTX2, NPVF, NR3C1, NR3C2, NRBF2, NRF1, NRIP1, NRN1, NRP1, NRXN1, NRXN3, NSD2, NSG1, NSMCE4A, NT5C1A, NT5C1B, NT5E,
NT5M, NTF3, NTNG1, NTPCR, NTRK2, NUAK1, NUAK2, NUDCD3, NUDT10, NUDT11, NUDT3, NUDT4, NUDT7, NUF2, NUGGC, NUP205, NUP210, NUP58, NUS1, NWD1, NWD2, NXN, NXPH2, NYAP2, NYX,
OARD1, OCA2, OCIAD1, OCRL, ODF2L, OGFOD2, OGT, OLFM1, OLIG2, OMA1, OPHN1, OPLAH, OPN5, OPRD1, OPRK1, OPRM1, OPTC, OPTN, OR10C1, OR11H4, OR11H6, OR4D9, OR4X1, OR5AK2, OR5V1,
OR6X1, OR7A17, OR8B2, OR8D2, OR8S1, ORC6, ORM1, ORMDL3, OSBPL10, OSBPL5, OSBPL7, OSBPL9, OSGIN1, OSMR, OSR1, OSR2, OSTM1, OSTN, OTOAP1, OTOF, OTOL1, OTOP1, OTOS, OXGR1, OXSM,
P2RY1, P3H2, PA2G4, PABIR2, PABIR3, PABPC1P2, PABPC4, PABPC4L, PACSIN3, PAF1, PAG1, PAGE1, PAH, PAK3, PALLD, PAPLN, PAPOLA, PAPSS1, PAPSS2, PAQR8, PARD3, PARD3B, PARM1, PARP12, PARVG,
PASD1, PAX3, PBX3, PCAT4, PCDH10, PCDH11X, PCDH17, PCDH18, PCDH19, PCDH20, PCDH7, PCED1B, PCGEM1, PCGF3, PCID2, PCLAF, PCLO, PCMTD1, PCNP, PCNX2, PCOLCE2, PCSK5, PCTP, PDC, PDE11A,
PDE3B, PDE6B, PDE8B, PDE9A, PDHB, PDLIM3, PDP1, PDS5B, PDSS2, PDZRN3, PECAM1, PECR, PELI1, PELP1, PENK, PEPD, PER3P1, PEX5, PEX7, PFKP, PGAP1, PGBD5, PGCKA1, PGM2, PGM5P2,
PGPEP1, PGRMC1, PGRMC2, PHACTR1, PHC1, PHC2, PHEX, PHF2, PHF24, PHF6, PHF8, PHKB, PHKG2, PHYHD1, PI15, PIAS1, PIEZO2, PIGY, PIK3CA, PIK3CG, PILRB, PIP5K1A, PITPNA, PITPNM3, PITX2,
PIWIL1, PIWIL4, PJA1, PJA2, PKDCC, PKHD1, PKIA, PKIG, PKNOX1, PLAC1, PLAC8L1, PLCB1, PLCB4, PLCL2, PLD5, PLD6, PLEKHG4B, PLEKHG7, PLEKHH3, PLEKHJ1, PLEKHO2, PLEKHS1, PLGLB1, PLK2, PLOD2,
PLPP3, PLS3, PLSCR1, PLXNA2, PMAIP1, PMVK, PNLIPRP1, PNMA1, PNMA2, PNN, POC1B, PODXL, POFUT1, POGK, POLD4, POLN, POLQ, POLR2M, POLR3H, POLRMT, POMC, POU2AF2, POU3F1, POU4F1, POU4F2,
POU5F1B, PPARD, PPARG, PPARGC1A, PPBPP2, PPFIBP2, PPIA, PPIAL4C, PPIEL, PPM1H, PPM1K, PPOX, PPP1R12B, PPP1R2, PPP1R26, PPP1R2C, PPP1R2P1, PPP1R7, PPP1R9A, PPP2R1B, PPP2R2D, PPP2R3A, PPP2R5A, PPP2R5B, PPP3CA,
PPP3CC, PRAG1, PRAMEF14, PRAMEF19, PRDM1, PRDM10, PRDM11, PRDM15, PREP, PREX1, PREX2, PRICKLE1, PRICKLE2, PRICKLE3, PRKAA2, PRKAG3, PRKCB, PRKCD, PRKCE, PRKCQ, PRKD1, PRKX, PRMT2IP, PRMT6, PRO0611,
PROC, PRPS1, PRR18, PRR3, PRR5L, PRRG4, PRSS1, PRSS12, PRSS16, PRSS3, PRSS41, PRSS53, PRSS58, PSAPL1, PSCA, PSD3, PSEN2, PSG11, PSG6, PSG7, PSMB6, PSMC4, PSMD7, PSMF1, PSMG1,
PSMG4, PSORS1C2, PSPC1, PTBP2, PTCH1, PTCHD1, PTCHD4, PTGER4, PTGIS, PTH2R, PTHLH, PTK2, PTK2B, PTN, PTPN1, PTPN13, PTPN18, PTPRD, PTPRG, PTPRJ, PTPRK, PTPRN2, PTRHD1, PUS7, PWRN2,
PWWP2B, PWWP3B, PXDC1, PXDN, PXN, PYCR2, PYDC2, QDPR, QKI, QNG1, QTRT1, R3HDM4, RAB11A, RAB20, RAB24, RAB27A, RAB2A, RAB3IP, RAB40C, RAB6A, RAB7A, RAB9BP1, RAD23B, RAD51B, RAI14,
RAI2, RALA, RALGAPA2, RAMP1, RAMP3, RAN, RANBP10, RANBP17, RAP1GAP, RAP1GAP2, RAP1GDS1, RAP2A, RAP2B, RAP2C, RAPGEF2, RAPGEF4, RAPGEF5, RARB, RARS1, RASA2, RASEF, RASGEF1A, RASGEF1B, RASGRP1, RASGRP3,
RASL10B, RASL11B, RBFOX1, RBFOX3, RBM24, RBM25, RBM33, RBM4, RBM45, RBM47, RBMS1, RBMX, RBPMS, RBSN, RCAN2, RCE1, RCHY1, RCN1, RCN2, RCOR2, RCOR3, RCVRN, RDH14, REG1A, REG3G,
RELL1, RELN, REN, REP15, RERE, RERG, REV1, REXO1L2P, RFC3, RFPL4B, RFTN2, RFX3, RFX6, RFX8, RFXAP, RGMA, RGN, RGPD5, RGS12, RGS18, RGS20, RGS4, RGS6, RHOB, RHOBTB2,
RHOBTB3, RHPN1-AS1, RIC8B, RIMBP2, RIMS1, RIMS4, RIN2, RIPK2, RIT2, RLIM, RMP64, RNASE12, RNASEH2B, RND3, RNF113B, RNF141, RNF144A, RNF144B, RNF150, RNF168, RNF175, RNF2, RNF215, RNF216, RNF217-AS1,
RNF34, RNU6ATAC, RNY4, ROBO1, ROBO2, ROCK1, ROCK2, ROPN1, ROR1, RP2, RPA3, RPA4, RPH3A, RPL13P5, RPL21, RPL21P44, RPL22L1, RPL23AP53, RPL38, RPN1, RPRM, RPS24, RPS26P11, RPS2P32, RPS6KA3,
RPS6KC1, RPSA2, RPSAP52, RPTOR, RRAGC, RREB1, RRN3P2, RRP7A, RS1, RSF1, RSL24D1, RSPO4, RTF2, RTL4, RTL6, RTL9, RTN1, RUMY2, RUNDC3A, RUNX1, RUNX1-IT1, RXFP1, RXFP2, RXRA, RXRG,
RYBP, RYK, S100A11, S100A9, S100PBP, S1PR3, SACK1H, SACS, SALL1, SALL3, SALL4, SAMD12, SAMD13, SAMD4A, SAMD5, SAMSN1, SARAF, SARS2, SASH1, SATB1, SAXO2, SAYSD1, SBF2, SBK2, SBNO1,
SBNO2, SCAF11, SCAMP1, SCARA3, SCARNA3, SCARNA5, SCARNA9L, SCG3, SCIMP, SCLT1, SCMH1, SCN8A, SCNN1G, SCOC, SCP2D1, SCRN3, SCRT1, SCUBE3, SCYL3, SDC1, SDHA, SDHAP3, SDK1, SDK2, SDS,
SEC14L3, SEC16B, SEC24B, SEC61A1, SEC61B, SEL1L3, SEM1, SEMA3D, SEMA3E, SEMA3F, SEMA4F, SEMA5A, SEMA6A, SEMG1, SENP1, SENP7, SEPSECS, SERGEF, SERHL, SERINC2, SERP2, SERPINA1, SERPINA12, SERPINA5, SERPINA7,
SERPINE2, SERTAD2, SERTAD4-AS1, SESN3, SESTD1, SETBP1, SETD9, SETMAR, SEZ6L, SF3A1, SF3A3, SFPQ, SFRP2, SFTA1P, SFXN2, SGCG, SGK1, SH2B2, SH2D4A, SH2D4B, SH3BGRL, SH3BP2, SH3BP4, SH3D19, SH3PXD2B,
SH3TC1, SHB, SHH, SHISA2, SHISA6, SHOC1, SHOX2, SHROOM2, SHROOM3, SHROOM4, SHTN1, SI, SIGLEC14, SIGMAR1, SIK3, SIL1, SIM1, SIN3A, SIN3B, SIPA1L3, SIRAL1, SIX1, SKINT1L, SKOR1, SLAMF1,
SLAMF6, SLC10A2, SLC10A6, SLC11A2, SLC12A7, SLC14A1, SLC14A2, SLC15A1, SLC15A4, SLC16A14, SLC1A1, SLC1A3, SLC1A5, SLC20A1, SLC22A10, SLC22A2, SLC22A3, SLC24A3, SLC25A12, SLC25A13, SLC25A21, SLC25A26, SLC25A29, SLC25A31, SLC25A35,
SLC25A36, SLC25A43, SLC25A51P1, SLC27A6, SLC28A3, SLC29A1, SLC2A12, SLC2A9, SLC30A2, SLC35B2, SLC35F1, SLC35F3, SLC36A2, SLC37A2, SLC38A1, SLC38A2, SLC38A8, SLC39A1, SLC39A10, SLC41A3, SLC44A2, SLC46A2, SLC46A3, SLC47A1, SLC4A3,
SLC4A7, SLC52A3, SLC5A5, SLC5A7, SLC6A1, SLC6A10P, SLC6A15, SLC6A17, SLC6A2, SLC6A3, SLC6A6, SLC7A1, SLC7A13, SLC7A3, SLC9A5, SLC9A6, SLC9A8, SLCO1B1, SLCO2B1, SLCO4A1, SLCO4C1, SLCO5A1, SLCO6A1, SLED1, SLIT2,
SLIT3, SLITRK1, SLITRK4, SLITRK5, SLITRK6, SLTM, SMAD1, SMAP1, SMARCA1, SMG6, SMIM20, SMIM21, SMOC2, SNAPC3, SNAR-I, SNCA, SNED1, SNHG4, SNORA26, SNORA55, SNORA59A, SNORA70B, SNORA72, SNORA80B, SNORA84,
SNORD50B, SNORD56B, SNORD59B, SNORD66, SNORD96B, SNRNP48, SNRPF, SNTG2, SNX14, SNX19, SNX25, SNX29, SNX30, SNX31, SNX7, SOAT1, SOCS6, SOD1, SOD2, SOD3, SORBS1, SORBS2, SORCS2, SORCS3, SORT1,
SOS1, SOWAHB, SOX1, SOX11, SOX14, SOX2-OT, SOX3, SOX4, SOX6, SOX8, SOX9, SP100, SP110, SP3, SP9, SPACA1, SPACA7, SPAG16, SPAG17, SPANXA2, SPANXN3, SPARC, SPART, SPATA13, SPATA16,
SPATA17, SPATA18, SPATA19, SPATA2, SPATA6, SPATA6L, SPATA8, SPATS1, SPATS2L, SPC24, SPG21, SPHK1, SPIC, SPIN1, SPIN4, SPINK14, SPINK2, SPMIP9, SPOCD1, SPOCK1, SPON2, SPRED2, SPRY1, SPRY2, SPRY3,
SPRY4, SPSB1, SPTSSA, SPTY2D1, SQOR, SRBD1, SRC, SRD5A1P1, SRD5A2, SRFBP1, SRGAP1, SRGAP3, SRI, SRMS, SRP72, SRPK2, SRPK3, SRPRB, SRR, SRRM2, SRRM4, SRSF10, SRSF6, SSBP3, SSC5D,
SSH2, SSMEM1, SST, SSTR2, SSTR4, SSX3, SSX6P, ST18, ST3GAL1, ST6GALNAC3, ST8SIA1, ST8SIA2, ST8SIA5, STAB2, STAC2, STAC3, STAM2, STAP2, STARD3NL, STARD4, STARD8, STAT4, STAU2, STIM2, STING1,
STK10, STK17A, STK17B, STK3, STK31, STK39, STMN2, STMP1, STN1, STOML3, STPG2, STRBP, STS, STT3B, STUM, STXBP3, STXBP5, STXBP5L, STXBP6, SUCLA2, SUCLG2, SUDS3, SUGCT, SUGP1, SULF1,
SULF2, SULT1C3, SULT1C4, SUMF1, SUN1, SUPT20HL2, SVEP1, SVIP, SVOPL, SYCP1, SYCP2, SYK, SYNDIG1, SYNE1, SYNE2, SYT10, SYT12, SYT13, SYT2, SYT4, SYTL4, TAB3, TAC1, TACR3, TAF1A,
TAF2, TAF8, TAFA5, TANK, TAOK3, TARBP1, TARDBP, TAS1R2, TASOR, TBC1D1, TBC1D14, TBC1D22B, TBC1D3P1-DHX40P1, TBC1D8B, TBCEL, TBK1, TBL1X, TBPL2, TBX15, TBX18, TBX3, TBX5, TBXAS1, TC2N, TCERG1L,
TCF12, TCF7L1, TCF7L2, TCHHL1, TCP11, TDRD6, TDRP, TEAD1, TEAD4, TEC, TECRL, TEKT5, TENM2, TENT4A, TET3, TEX11, TEX13A, TEX13B, TEX15, TEX26, TEX29, TFAP2A, TFAP2B, TFAP2C, TFCP2,
TFCP2L1, TFDP2, TFDP3, TFF3, TGFBR2, TGFBR3, TGIF2LX, TGM3, TGM5, THADA, THAP12, THBS2, THNSL1, THOC1, THSD1, THUMPD3, TIAM2, TIMM22, TIMM8A, TIPARP, TJP1, TJP2, TLCD3A, TLCD5, TLE1,
TLE3, TLE4, TLK1, TLL1, TLL2, TLN2, TLR3, TLR6, TLR9, TMC1, TMC3, TMC7, TMCO5A, TMED10P1, TMEM106B, TMEM109, TMEM131L, TMEM132C, TMEM132D, TMEM154, TMEM156, TMEM163, TMEM164, TMEM167A, TMEM169,
TMEM170B, TMEM177, TMEM18, TMEM181, TMEM200A, TMEM202, TMEM219, TMEM45B, TMEM47, TMEM51, TMEM59, TMEM59L, TMEM63A, TMEM63B, TMEM72, TMEM74, TMIGD2, TMPRSS11F, TMPRSS2, TMPRSS4, TMPRSS5, TMSB4XP8, TMT1A, TMTC3, TMX3,
TNFAIP3, TNFRSF10A, TNFRSF10B, TNFRSF10D, TNFRSF21, TNFSF14, TNFSF15, TNFSF9, TNMD, TNNI3K, TNP1, TNPO1, TNRC18, TNRC6B, TNS1, TNS3, TOM1L1, TOM1L2, TOP1P1, TOP6BL, TOR1AIP2, TOR1B, TOX, TOX2, TOX3,
TP53BP2, TP53I11, TP53INP2, TP53TG1, TP53TG3B, TPCN2, TPD52, TPGS2, TPO, TPPP, TPRG1, TPTE2, TRABD2A, TRAF3IP3, TRAF6, TRAM1, TRAM1L1, TRAM2, TRAP1, TRAPPC1, TRAPPC9, TRAT1, TREML5P, TRERF1, TRH,
TRIAP1, TRIB1, TRIB2, TRIL, TRIM22, TRIM33, TRIM39, TRIM42, TRIM43B, TRIM45, TRIM62, TRIML1, TRIO, TRIP13, TRIP4, TRIQK, TRMT44, TRMT61B, TRPA1, TRPC1, TRPC4, TRPC5, TRPS1, TSC22D2, TSGA10,
TSGA13, TSHB, TSPAN1, TSPAN18, TSPAN2, TSPAN33, TSPAN8, TSPAN9, TSPYL4, TSPYL5, TSSK1B, TSTD1, TSTD2, TTC23L, TTC24, TTC27, TTC39B, TTF2, TTL, TTLL4, TTPAL, TTTY15, TTTY23, TUBA1C, TUBA3C,
TUBB2B, TUBB7P, TUBG1, TUBGCP3, TUSC3, TWIST2, TXLNB, TXNDC17, TXNDC5, TXNDC9, TXNL1, TYW1, TYW3, UBALD1, UBE2DNL, UBE2E1, UBE2E2, UBE2H, UBE2J1, UBE2MP1, UBE2NL, UBE2U, UBE2V2, UBE3B, UBE3C,
UBE3D, UBIAD1, UBL3, UBR2, UBXN2B, UBXN7, UCHL1, UCN3, UFM1, UFSP2, UGGT1, UGT1A8, UGT8, UNC13C, UNC5A, UNC5B, UNC5D, UNC93B1, UQCRH, USH2A, USP10, USP12, USP14, USP24, USP31,
USP36, USP38, USP46, USP49, UST, UTP23, UTP4, UTRN, UVSSA, VAMP3, VANGL1, VAT1L, VAV3, VAX1, VCAN, VEGFA, VEGFC, VIPR1, VOPP1, VPS13B, VPS13C, VPS13D, VPS16, VPS26A, VPS35L,
VPS8, VRK1, VRK2, VSIG10, VSTM5, VTCN1, VWA3B, WARS2, WASF3, WDFY3-AS2, WDFY4, WDR1, WDR11, WDR13, WDR25, WDR27, WDR4, WDR44, WDR48, WDR5, WDR5B, WDR7, WDR72, WDR75, WFIKKN1,
WNK1, WNT10A, WNT3, WNT4, WNT5A, WNT9B, WSB1, WWC3, WWOX, XAGE3, XAGE5, XKR9, XPA, XPO6, XPR1, XRN1, YAF2, YEATS4, YIPF6, YPEL5, YTHDC2, YTHDF3, YWHAB, YWHAZ, ZAP70,
ZBTB16, ZBTB18, ZBTB20, ZBTB44, ZBTB46, ZBTB47, ZBTB9, ZC3H11A, ZC3H12A, ZC3H12B, ZC3H14, ZC3H18, ZC3H3, ZC3HC1, ZCCHC14, ZCCHC4, ZCCHC7, ZCWPW2, ZDHHC20, ZDHHC7, ZDHHC8BP, ZFAND6, ZFP42, ZFP64, ZFP92,
ZFPM2, ZFYVE28, ZHX2, ZIC3, ZMAT3, ZMYM2, ZMYM4, ZNF121, ZNF138, ZNF143, ZNF148, ZNF175, ZNF184, ZNF19, ZNF204P, ZNF236, ZNF239, ZNF251, ZNF267, ZNF275, ZNF277, ZNF281, ZNF282, ZNF283, ZNF322,
ZNF34, ZNF385B, ZNF407, ZNF420, ZNF423, ZNF461, ZNF462, ZNF469, ZNF485, ZNF503-AS2, ZNF510, ZNF516, ZNF517, ZNF518B, ZNF524, ZNF525, ZNF569, ZNF573, ZNF579, ZNF595, ZNF607, ZNF608, ZNF609, ZNF615, ZNF618,
ZNF630, ZNF644, ZNF678, ZNF680, ZNF703, ZNF704, ZNF707, ZNF716, ZNF766, ZNF784, ZNF787, ZNF804A, ZNF880, ZNF883, ZNRF3, ZNRF4, ZP4, ZUP1, ZWINT, ZXDA, ZXDB, ZZZ3

Link: http://www.ncbi.nlm.nih.gov/gene/860
